protein insertion into mitochondrial outer membrane
Nakaseomyces glabratus CBS 138, Gene Ontology annotations

The process comprising the insertion of proteins from outside the organelle into the mitochondrial outer membrane, mediated by large outer membrane translocase complexes.

Identifier: GO:0045040
Synonyms: mitochondrial outer membrane protein import; protein import into mitochondrial outer membrane; protein transport into mitochondrial outer membrane
Parent terms: is a outer mitochondrial membrane organization; is a protein insertion into mitochondrial membrane
Aspect: biological process
Evidence codes: IEA electronic annotation

Genes annotated directly (1):
- CAGL0M11473g: acts upstream of or within, IEA
